GO term: organelle membrane contact site
Species: Homo sapiens
Database: Gene Ontology annotations
Description: A zone of apposition between the membranes of an organelle with another membrane, either another membrane of the same organelle, a membrane of another organelle, or the plasma membrane. Membrane contact sites (MCSs) are structured by bridging complexes. They are specialized for communication, including the efficient traffic of small molecules such as Ca2+ ions and lipids, as well as enzyme-substrate interactions.
Identifier: GO:0044232
Synonyms: MCS
Parent terms: is a cellular anatomical structure; part of organelle
Child terms with annotated genes: mitochondria-associated endoplasmic reticulum membrane contact site (28); mitochondrial crista junction (8); nucleus-vacuole junction (1); endoplasmic reticulum-vacuole membrane contact site (2); vacuole-isolation membrane contact site (1); endoplasmic reticulum-plasma membrane contact site (21); endoplasmic reticulum-trans-Golgi network membrane contact site (7); endoplasmic reticulum-endolysosomal membrane contact site (10)
Aspect: cellular component
Evidence codes: IBA biological aspect of ancestor; IDA direct assay; IEA electronic annotation; ISS sequence or structural similarity

Genes annotated directly (13):
- GRAMD2A (GRAM domain containing 2A): is active in, IBA | located in, IDA PMID:29469807
- ESYT2 (extended synaptotagmin 2): located in, IDA PMID:23791178
- STARD3 (StAR related lipid transfer domain containing 3): located in, IDA PMID:24105263; IDA PMID:29858488
- RMDN3 (regulator of microtubule dynamics 3): located in, IDA PMID:29858488
- GRAMD1B (GRAM domain containing 1B): located in, IEA
- GRAMD1C (GRAM domain containing 1C): located in, IEA
- STARD3NL (STARD3 N-terminal like): located in, IDA PMID:24105263; IDA PMID:29858488
- OSBPL1A (oxysterol binding protein like 1A): located in, IDA PMID:29858488
- CLSTN3 (calsyntenin 3): is active in, ISS
- GRAMD1A (GRAM domain containing 1A): located in, IDA PMID:29469807; IEA
- ESYT3 (extended synaptotagmin 3): located in, IDA PMID:23791178
- MOSPD2 (motile sperm domain containing 2): located in, IDA PMID:29858488; IDA PMID:35389430
- ATG2A (autophagy related 2A): is active in, IDA PMID:30952800

Further genes annotated to more specific terms (62):
- OSBPL9 (oxysterol binding protein like 9)
- BLTP2 (bridge-like lipid transfer protein family member 2)
- PIK3R4 (phosphoinositide-3-kinase regulatory subunit 4)
- ZFYVE1 (zinc finger FYVE-type containing 1)
- VAPB (VAMP associated protein B and C)
- OSBPL3 (oxysterol binding protein like 3)
- SARAF (store-operated calcium entry associated regulatory factor)
- PKD1 (polycystin 1, transient receptor potential channel interacting)
- OSBPL8 (oxysterol binding protein like 8)
- SACM1L (SAC1 like phosphatidylinositide phosphatase)
- MBOAT7 (membrane bound acylglycerophosphatidylinositol O-acyltransferase MBOAT7)
- TMCC1 (transmembrane and coiled-coil domain family 1)
- MICOS13 (mitochondrial contact site and cristae organizing system subunit 13)
- MICOS10 (mitochondrial contact site and cristae organizing system subunit 10)
- PSEN2 (presenilin 2)
- SELENON (selenoprotein N)
- OSBPL5 (oxysterol binding protein like 5)
- CLCC1 (chloride channel CLIC like 1)
- CHCHD3 (coiled-coil-helix-coiled-coil-helix domain containing 3)
- STIMATE (STIM activating enhancer)
- SERAC1 (serine active site containing 1)
- APOOL (apolipoprotein O like)
- APOO (apolipoprotein O)
- PSEN1 (presenilin 1)
- ATG5 (autophagy related 5)
- VAPA (VAMP associated protein A)
- TOMM20 (translocase of outer mitochondrial membrane 20)
- OSBPL6 (oxysterol binding protein like 6)
- IMMT (inner membrane mitochondrial protein)
- TMX2 (thioredoxin related transmembrane protein 2)
- RAB38 (RAB38, member RAS oncogene family)
- CHCHD6 (coiled-coil-helix-coiled-coil-helix domain containing 6)
- PITPNM1 (phosphatidylinositol transfer protein membrane associated 1)
- MICU1 (mitochondrial calcium uptake 1)
- TOMM40 (translocase of outer mitochondrial membrane 40)
- CERT1 (ceramide transporter 1)
- RAB32 (RAB32, member RAS oncogene family)
- BCAP31 (B cell receptor associated protein 31)
- BCL2L10 (BCL2 like 10)
- LTAP1 (lipid transport auxiliary protein 1)
- EIF2AK3 (eukaryotic translation initiation factor 2 alpha kinase 3)
- AHCYL1 (adenosylhomocysteinase like 1)
- BLTP1 (bridge-like lipid transfer protein family member 1)
- ATAD3A (ATPase family AAA domain containing 3A)
- C2CD2L (C2CD2 like)
- CANX (calnexin)
- TMX1 (thioredoxin related transmembrane protein 1)
- FATE1 (fetal and adult testis expressed 1)
- OSBPL11 (oxysterol binding protein like 11)
- TMEM41B (transmembrane protein 41B)
- PITPNC1 (phosphatidylinositol transfer protein cytoplasmic 1)
- OSBP (oxysterol binding protein)
- ACSL4 (acyl-CoA synthetase long chain family member 4)
- VPS13A (vacuolar protein sorting 13 homolog A)
- PITPNM2 (phosphatidylinositol transfer protein membrane associated 2)
- ATG14 (autophagy related 14)
- ZFYVE27 (zinc finger FYVE-type containing 27)
- ATG16L1 (autophagy related 16 like 1)
- IQSEC1 (IQ motif and Sec7 domain ArfGEF 1)
- STX17 (syntaxin 17)
- PDZD8 (PDZ domain containing 8)
- OSBPL10 (oxysterol binding protein like 10)
